# abnormal spermiogenesis

Organism: Mus musculus
Source: Mouse Genome Informatics, Mammalian Phenotype annotations of single-gene genotypes

anomaly in the process by which a spermatid transforms into a functional spermatozoon

Genes whose perturbation gives this phenotype (139):
- Wfdc15a (WAP four-disulfide core domain 15A): Wfdc15a<em1Ohbo>/Wfdc15a<em1Ohbo> PMID:39222051
- Prnd (prion like protein doppel): Prnd<tm1Aag>/Prnd<tm1Aag> PMID:12110578
- Tpgs1 (tubulin polyglutamylase complex subunit 1): Tpgs1<Gt(ROSA22)Sor>/Tpgs1<Gt(ROSA22)Sor> PMID:12242242
- Lztfl1 (leucine zipper transcription factor-like 1): Lztfl1<tm1e(KOMP)Wtsi>/Lztfl1<tm1e(KOMP)Wtsi> PMID:34023333
- Pick1 (protein interacting with C kinase 1): Pick1<tm1Rlh>/Pick1<tm1Rlh> PMID:19258705
- Six5 (sine oculis-related homeobox 5): Six5<tm1Rdd>/Six5<tm1Rdd> PMID:15163633
- Cfap119 (cilia and flagella associated protein 119): Cfap119<em1Gaof>/Cfap119<em1Gaof> PMID:37601242
- Ppp1cc (protein phosphatase 1 catalytic subunit gamma): Ppp1cc<tm1Var>/Ppp1cc<tm1Var> PMID:9882500
- Spast (spastin): Spast<tm1a(KOMP)Wtsi>/Spast<tm1a(KOMP)Wtsi> PMID:36971361
- Iqcg (IQ motif containing G): Iqcg<esgd12d>/Iqcg<esgd12d> PMID:24362311; Iqcg<esgd12d>/Iqcg<tm1b(EUCOMM)Wtsi> PMID:24362311; Iqcg<tm1b(EUCOMM)Wtsi>/Iqcg<tm1b(EUCOMM)Wtsi> PMID:24362311; 1 more
- Spem2 (SPEM family member 2): Spem2<em1Smoc>/Spem2<em1Smoc> PMID:38421455
- Fsip1 (fibrous sheath-interacting protein 1): Fsip1<em1Nali>/Fsip1<em1Nali> PMID:33901807
- repro49: repro49/repro49
- Actl7b (actin-like 7b): Actl7b<tm1(KOMP)Vlcg>/Actl7b<tm1(KOMP)Vlcg> PMID:36617158
- Ehd4 (EH-domain containing 4): Ehd4<tm1.1Haba>/Ehd4<tm1.1Haba> PMID:20213691
- Amph (amphiphysin): Amph<tm1Pdc>/Amph<tm1Pdc> PMID:17785912
- Lipe (lipase E, hormone sensitive type): Lipe<tm1Gam>/Lipe<tm1Gam> PMID:11564684
- Csnk2a2 (casein kinase 2, alpha prime polypeptide): Csnk2a2<tm1Dcs>/Csnk2a2<tm1Dcs> PMID:12950107
- Orai1 (ORAI calcium release-activated calcium modulator 1): Orai1<Gt(XL922)Byg>/Orai1<Gt(XL922)Byg> PMID:26969191
- repro47: repro47/repro47
- Zdhhc19 (zinc finger, DHHC domain containing 19): Zdhhc19<em1Mngx>/Zdhhc19<em1Mngx> PMID:34897408
- Smap2 (small ArfGAP 2): Smap2<tm1Sata>/Smap2<tm1Sata> PMID:23864717
- Cetn1 (centrin 1): Cetn1<tm1.1Wbae>/Cetn1<tm1.1Wbae> PMID:23641067
- Agbl5 (ATP/GTP binding protein-like 5): Agbl5<tm1.2Ics>/Agbl5<tm1.2Ics> PMID:30635446
- Hook1 (hook microtubule tethering protein 1): Hook1<azh>/Hook1<azh> PMID:2346121
- Arl2bp (ADP-ribosylation factor-like 2 binding protein): Arl2bp<em1Visu>/Arl2bp<em1Visu> PMID:31425546
- Slc72a1 (solute carrier family 71 member 1): Mfsd14a<tm1Coll>/Mfsd14a<tm1Coll> PMID:27107036
- Kdm3a (lysine (K)-specific demethylase 3A): Kdm3a<Gt(YHA186)Byg>/Kdm3a<Gt(YHA186)Byg> PMID:17943087; Kdm3a<tm1Jxu>/Kdm3a<tm1Jxu> PMID:19910458
- Bmp8a (bone morphogenetic protein 8a): Bmp8a<tm1Blh>/Bmp8a<tm1Blh> PMID:9463357
- Cfap65 (cilia and flagella associated protein 65): Cfap65<em1Yqt>/Cfap65<em1Yqt> PMID:34231842
- Pafah1b1 (platelet-activating factor acetylhydrolase, isoform 1b, subunit 1): Pafah1b1<Gt(IRESBetageo)1Hha>/Pafah1b1<Gt(IRESBetageo)1Hha> PMID:13129914
- Axdnd1 (axonemal dynein light chain domain containing 1): Axdnd1<em1Ktmr>/Axdnd1<em1Ktmr> PMID:35386379
- Prdm9 (PR domain containing 9): Prdm9<M1045Lja>/Prdm9<+> PMID:22258617
- repro48: repro48/repro48
- Fancg (Fanconi anemia, complementation group G): Fancg<tm1Faw>/Fancg<tm1Faw> PMID:11823446
- Spata20 (spermatogenesis associated 20): Spata20<Tn(pb-Act-RFP)1.1Zhu>/Spata20<Tn(pb-Act-RFP)1.1Zhu> PMID:29247744
- Sypl1 (synaptophysin like 1): Sypl1<tm1b(KOMP)Wtsi>/Sypl1<tm1b(KOMP)Wtsi> PMID:37607933
- Tex44 (testis expressed 44): Tex44<em1Sbbx>/Tex44<em1Sbbx> PMID:38750428
- Boll (boule homolog, RNA binding protein): Boll<tm1Eyx>/Boll<tm1Eyx> PMID:20335278
- Scml2 (Scm polycomb group protein like 2): Scml2<em1Shnk>/Scml2<em1Shnk> PMID:25703348; Scml2<em2Shnk>/Scml2<em2Shnk> PMID:25703348
- Kcng4 (potassium voltage-gated channel, subfamily G, member 4): Kcng4<tm1(KOMP)Vlcg>/Kcng4<tm1(KOMP)Vlcg> PMID:27677211
- Cabcoco1 (ciliary associated calcium binding coiled-coil 1): Cabcoco1<em1Gaof>/Cabcoco1<em1Gaof> PMID:37601242
- Tex19.1 (testis expressed gene 19.1): Tex19.1<tm1.2Ics>/Tex19.1<tm1.2Ics> PMID:23674551
- Rimbp3 (RIMS binding protein 3): Rimbp3<tm1Gxu>/Rimbp3<tm1Gxu> PMID:19091768
- Qki (quaking, KH domain containing RNA binding): Qki<qk-v>/Qki<qk-v> PMID:14757819; Qki<qk-v>/Qki<qk-v> PMID:15148410
- Spata16 (spermatogenesis associated 16): Spata16<em2Osb>/Spata16<em2Osb> PMID:29065458
- Hipk4 (homeodomain interacting protein kinase 4): Hipk4<tm1b(KOMP)Mbp>/Hipk4<tm1b(KOMP)Mbp> PMID:32163033
- Oca2 (oculocutaneous albinism II): Oca2<p-s>/Oca2<p-s> PMID:14402638; Oca2<p-6H>/Oca2<p-6H> PMID:5565073; Oca2<p-bs>/Oca2<p-bs>
- Lvs (lacking vigorous sperm): Dms/Dms<+> PMID:11870080
- Dmc1 (DNA meiotic recombinase 1): Dmc1<Mei11>/Dmc1<Mei11> PMID:10700192
- repro28: repro28/repro28
- Spata6 (spermatogenesis associated 6): Spata6<tm1a(KOMP)Wtsi>/Spata6<tm1a(KOMP)Wtsi> PMID:25605924
- Catsperq (catsper channel auxiliary subunit theta): Tmem249<em1Osb>/Tmem249<em1Osb> PMID:36993167
- Cfap69 (cilia and flagella associated protein 69): Cfap69<tm1b(KOMP)Wtsi>/Cfap69<tm1b(KOMP)Wtsi> PMID:29606301
- Prm2 (protamine 2): Prm2<em1Hsc>/Prm2<em1Hsc> PMID:27833122; Prm2<em2Hsc>/Prm2<em2Hsc> PMID:27833122
- Ggnbp1 (gametogenetin binding protein 1): Ggnbp1<em1Lchao>/Ggnbp1<em1Lchao> PMID:32139124
- Klhl10 (kelch-like 10): Klhl10<tm1Zuk>/Klhl10<+> PMID:15136734
- skp: skp/skp
- Mfsd6l (major facilitator superfamily domain containing 6-like): Mfsd6l<em1Fzh>/Mfsd6l<em1Fzh> PMID:38909778
- Golga2 (golgin A2): Golga2<tm1.2Baos>/Golga2<tm1.2Baos> PMID:28055014
- Dspd: Dspd/Dspd<+> PMID:14695912
- Cep72 (centrosomal protein 72): Cep72<em1Lmgg>/Cep72<em1Lmgg> PMID:36277211
- Cfap61 (cilia and flagella associated protein 61): Cfap61<em1Mngx>/Cfap61<em1Mngx> PMID:34792097
- Cep78 (centrosomal protein 78): Cep78<em1Xjg>/Cep78<em1Xjg> PMID:36756949
- Ccdc183 (coiled-coil domain containing 183): Ccdc183<em1Osb>/Ccdc183<em1Osb> PMID:37882665
- vtab: vtab/vtab
- Tssk3 (testis-specific serine kinase 3): Tssk3<em1Amsa>/Tssk3<em1Amsa> PMID:34623009; Tssk3<em2Amsa>/Tssk3<em2Amsa> PMID:34623009; Tssk3<em3Amsa>/Tssk3<em3Amsa> PMID:34623009; 1 more
- Ccdc146 (coiled-coil domain containing 146): Ccdc146<em1Cya>/Ccdc146<em1Cya> PMID:38038747
- Gorasp2 (golgi reassembly stacking protein 2): Gorasp2<tm1.1Maal>/Gorasp2<tm1.1Maal> PMID:28617811
- AU040320 (expressed sequence AU040320): AU040320<tm1b(EUCOMM)Wtsi>/AU040320<tm1b(EUCOMM)Wtsi> PMID:29991750
- Acrbp (proacrosin binding protein): Acrbp<tm1Tba>/Acrbp<tm1Tba> PMID:27303034
- Cfap54 (cilia and flagella associated protein 54): Cfap54<Gt(IST10309B2)Tigm>/Cfap54<Gt(IST10309B2)Tigm> PMID:26224312
- Baz1a (bromodomain adjacent to zinc finger domain 1A): Baz1a<tm1.1Sky>/Baz1a<tm1.1Sky> PMID:24244200
- Parp11 (poly (ADP-ribose) polymerase family, member 11): Parp11<tm1(KOMP)Vlcg>/Parp11<tm1(KOMP)Vlcg> PMID:25673562
- Cyp19a1 (cytochrome P450, family 19, subfamily a, polypeptide 1): Cyp19a1<tm1Esi>/Cyp19a1<tm1Esi> PMID:10393934
- Dcun1d1 (defective in cullin neddylation 1 domain containing 1): Dcun1d1<Gt(RRR261)Byg>/Dcun1d1<Gt(RRR261)Byg> PMID:30653527
- Fam170a (family with sequence similarity 170, member A): Fam170a<em1Osb>/Fam170a<em1Osb> PMID:32588889
- Cstf2t (cleavage stimulation factor, 3' pre-RNA subunit 2, tau): Cstf2t<tm1Ccma>/Cstf2t<tm1Ccma> PMID:18077340
- Pfn3 (profilin 3): Pfn3<em1Hsc>/Pfn3<em1Hsc> PMID:34869336; Pfn3<em2Hsc>/Pfn3<em2Hsc> PMID:34869336; Pfn3<em3Hsc>/Pfn3<em3Hsc> PMID:34869336
- Cib1 (calcium and integrin binding 1): Cib1<tm1Prse>/Cib1<tm1Prse> PMID:16982698
- Golga3 (golgin A3): Golga3<repro27>/Golga3<repro27> PMID:23495255
- Setx (senataxin): Setx<tm1.1Mfl>/Setx<tm1.1Mfl> PMID:23593030
- Brwd1 (bromodomain and WD repeat domain containing 1): Brwd1<repro5>/Brwd1<repro5>
- Ct55 (cancer/testis antigen 55): Ct55<em2Xdzg>/Y PMID:36481789
- Taf4b (TATA-box binding protein associated factor 4b): Taf4b<tm1Rtj>/Taf4b<tm1Rtj> PMID:15774719
- Rara (retinoic acid receptor, alpha): Rara<tm1Ipc>/Rara<tm1Ipc> PMID:15901285
- Spata46 (spermatogenesis associated 46): Spata46<tm1Itl>/Spata46<tm1Itl> PMID:27488028
- Arrdc5 (arrestin domain containing 5): Arrdc5<em1Oat>/Arrdc5<em1Oat> PMID:37069147
- repro54: repro54/repro54
- Spag4 (sperm associated antigen 4): Spag4<tm1(KOMP)Mbp>/Spag4<tm1(KOMP)Mbp> PMID:26621829; Spag4<tm1(KOMP)Mbp>/Spag4<tm1(KOMP)Mbp> PMID:29663073
- Map7 (microtubule-associated protein 7): Map7<Gt(ROSABetageo)1Sor>/Map7<Gt(ROSABetageo)1Sor> PMID:10837026
- Spag17 (sperm associated antigen 17): Spag17<tm1b(KOMP)Wtsi>/Spag17<tm1b(KOMP)Wtsi> PMID:29690537
- Fyn (Fyn proto-oncogene, Src family tyrosine kinase): Fyn<tm1Sor>/Fyn<tm1Sor> PMID:21918125
- Fshr (follicle stimulating hormone receptor): Fshr<tm1Saco>/Fshr<tm1Saco> PMID:10775161; Fshr<tm1Saco>/Fshr<+> PMID:10775161; Fshr<tm1Saco>/Fshr<tm1Saco> PMID:11466221
- Adad1 (adenosine deaminase domain containing 1): Adad1<em1Osb>/Adad1<em1Osb> PMID:36698249
- Kiss1 (KiSS-1 metastasis-suppressor): Kiss1<tm1Coll>/Kiss1<tm1Coll> PMID:17563351
- Drc1 (dynein regulatory complex subunit 1): Drc1<em2Mngx>/Drc1<em2Mngx> PMID:34169321; Drc1<em3Mngx>/Drc1<em3Mngx> PMID:34169321
- Dnmt3l (DNA methyltransferase 3-like): Dnmt3l<tm1Enl>/Dnmt3l<tm1Enl> PMID:11934864
- Ica1l (islet cell autoantigen 1-like): Ica1l<em1Jxia>/Ica1l<em1Jxia> PMID:26306493
- Tmem225 (transmembrane protein 225): Tmem225<em1Jliu>/Tmem225<em1Jliu> PMID:38246484
- Tnp1 (transition protein 1): Tnp1<tm1Mlm>/Tnp1<tm1Mlm> PMID:10781074
- Ccdc63 (coiled-coil domain containing 63): Ccdc63<em1Osb>/Ccdc63<em1Osb> PMID:26501274
- Septin4 (septin 4): Septin4<tm1Hs>/Septin4<tm1Hs> PMID:15737931
- Katnal2 (katanin p60 subunit A-like 2): Katnal2<m1Anu>/Katnal2<m1Anu> PMID:29136647; Katnal2<em1Zhlu>/Katnal2<em1Zhlu> PMID:34096614
- Dnah2 (dynein, axonemal, heavy chain 2): Dnah2<em1(IMPC)Tcp>/Dnah2<em1(IMPC)Tcp> PMID:33968937
- Kpna6 (karyopherin subunit alpha 6): Kpna6<tm1Bdr>/Kpna6<tm1Bdr> PMID:34473250
- Tsga8 (testis specific gene A8): Tsga8<em1Ohbo>/Y PMID:33766931; Tsga8<em2Ohbo>/Tsga8<em2Ohbo> PMID:33766931
- Nectin2 (nectin cell adhesion molecule 2): Nectin2<tm1Vrr>/Nectin2<tm1Vrr> PMID:10733589
- Ccdc38 (coiled-coil domain containing 38): Ccdc38<em1Cya>/Ccdc38<em1Cya> PMID:35587122
- Tarbp2 (TARBP2, RISC loading complex RNA binding subunit): Tarbp2<tm1Reb>/Tarbp2<tm1Reb> PMID:10369260
- Ssmem1 (serine-rich single-pass membrane protein 1): Ssmem1<em1Osb>/Ssmem1<em1Osb> PMID:32301969
- Ccdc42 (coiled-coil domain containing 42): Ccdc42<tm1(KOMP)Vlcg>/Ccdc42<tm1(KOMP)Vlcg> PMID:26945718
- Rfx2 (regulatory factor X, 2 (influences HLA class II expression)): Rfx2<Gt(IST10638H11)Tigm>/Rfx2<Gt(IST10638H11)Tigm> PMID:26248850
- Gmcl1 (germ cell-less, spermatogenesis associated 1): Gmcl1<tm1Nkn>/Gmcl1<tm1Nkn> PMID:12556490; Gmcl1<Gt(OST6847)Lex>/Gmcl1<Gt(OST6847)Lex> PMID:12556490
- Spem1 (spermatid maturation 1): Spem1<tm1Wyan>/Spem1<tm1Wyan> PMID:17426145
- 4930590J08Rik (RIKEN cDNA 4930590J08 gene): 4930590J08Rik<em1Qsh>/4930590J08Rik<em1Qsh> PMID:36331537
- Clcn2 (chloride channel, voltage-sensitive 2): Clcn2<nmf240>/Clcn2<nmf240>
- H1f7 (H1.7 linker histone): H1f7<tm1Idvd>/H1f7<tm1Idvd> PMID:15710904
- Kmt2e (lysine (K)-specific methyltransferase 2E): Kmt2e<tm1Apa>/Kmt2e<tm1Apa> PMID:22069496
- Ift56 (intraflagellar transport 56): Ift56<hop>/Ift56<hop> PMID:5088020; Ift56<hop-hpy>/Ift56<hop-hpy> PMID:872193
- Guf1 (GUF1 homolog, GTPase): Guf1<tm1.1Nju>/Guf1<tm1.1Nju> PMID:27065197
- Pdcl2 (phosducin-like 2): Pdcl2<em1Ncvc>/Pdcl2<em1Ncvc> PMID:36278277
- Tbc1d20 (TBC1 domain family, member 20): Tbc1d20<bs>/Tbc1d20<bs> PMID:3955134
- Ccdc62 (coiled-coil domain containing 62): Ccdc62<repro29>/Ccdc62<repro29>
- Sec23ip (Sec23 interacting protein): Sec23ip<tm1.1Katn>/Sec23ip<tm1.1Katn> PMID:21640725
- Galnt3 (polypeptide N-acetylgalactosaminyltransferase 3): Galnt3<tm1Tok>/Galnt3<tm1Tok> PMID:23052838
- Capza3 (capping actin protein of muscle Z-line subunit alpha 3): Capza3<repro32>/Capza3<repro32>
- Adad2 (adenosine deaminase domain containing 2): Adad2<em1Osb>/Adad2<em1Osb> PMID:36698249
- Camk4 (calcium/calmodulin-dependent protein kinase IV): Camk4<tm1Arm>/Camk4<tm1Arm> PMID:10932193
- Cep131 (centrosomal protein 131): Cep131<Gt(CC0635)Wtsi>/Cep131<Gt(CC0635)Wtsi> PMID:24415959
- repro50: repro50/repro50
- Ip6k1 (inositol hexaphosphate kinase 1): Ip6k1<tm1.1Snyd>/Ip6k1<tm1.1Snyd> PMID:18268345
- Slc4a2 (solute carrier family 4 (anion exchanger), member 2): Slc4a2<tm1Jmed>/Slc4a2<tm1Jmed> PMID:14673081
- Pfn4 (profilin family, member 4): Pfn4<em1Hsc>/Pfn4<em1Hsc> PMID:35950913; Pfn4<em2Hsc>/Pfn4<em2Hsc> PMID:35950913
- Ttc21a (tetratricopeptide repeat domain 21A): Ttc21a<em1Fzh>/Ttc21a<em1Fzh> PMID:30929735
- Cdk2 (cyclin dependent kinase 2): Cdk2<tm1Sgo>/Cdk2<tm1Sgo> PMID:12923533
- Bscl2 (BSCL2 lipid droplet biogenesis associated, seipin): Bscl2<tm1.2Gliu>/Bscl2<tm1.2Gliu> PMID:24778225
- Osbp2 (oxysterol binding protein 2): Osbp2<tm1Arai>/Osbp2<tm1Arai> PMID:24245814
- Tmc7 (transmembrane channel-like gene family 7): Tmc7<em1Zjl>/Tmc7<em1Zjl> PMID:39269275

Further genes annotated to more specific terms (109):
Actl9, Adcy10, Adcy3, Agfg1, Ahr, Akap9, Arsa, Asb17, Atp1a4, Brd7, Brdt, Btbd18, Cabyr, Cadm1, Catsper3, Catsper4, Ccdc136, Ccdc157, Ccdc87, Cep70, Cftr, Chd5, Cst8, Dcaf17, Dhh,
Dnah17, Dpcd, Dpy19l2, Ehd1, Elmo1, Emc10, Etv5, Fads2, Fam209, Fbxo7, Gba2, Ggnbp2, Gopc, Gtf2a1, H3f3b, Henmt1, Hspa4l, inft4, inft8, inft9, Ing2, Jam3, Katnb1, Kcnj6, Kcnu1,
Lrguk, M1ap, Map2, Mertk, Mex3b, Mkrn2, Nf1, Nphp1, Odf4, olt, Pcsk4, Pkdrej, Pla2g3, Pms2, Rbm5, Rbp4, repro10, repro13, repro15, repro16, repro17, repro20, repro21, repro24, repro26,
Rnase9, rsph, Rsph1, Rsph6a, Septin12, Sirt1, Slc22a14, Slc26a8, Slc9a8, Smpd1, Sox30, Sox8, Spaca1, Styx, Sun3, Sun5, t, Tasp1, Tbpl1, Tdrd5, Tent5d, Tmem203, Tmf1, Tmprss12, Tnf,
Tsks, Tysnd1, Ube3a, Vps13b, Vps54, Wdr62, Xkr8, Zfp628, Zpbp

Identifier: MP:0001932
Synonyms: abnormal spermatid cell development; abnormal spermatid development
Parent terms: is a abnormal spermatogenesis
Child terms with annotated genes: abnormal spermiation (31); arrest of spermiogenesis (27); abnormal Sertoli cell phagocytosis (10); abnormal sperm capacitation (22); abnormal acrosome assembly (94); abnormal sperm individualization (3); abnormal manchette assembly (11); abnormal manchette disassembly (6); abnormal intramanchette transport (1)
